# mesoderm development

Organism: Xenopus tropicalis
Source: Gene Ontology annotations
Aspect: biological process
Evidence codes: IEA electronic annotation; ISS sequence or structural similarity

The process whose specific outcome is the progression of the mesoderm over time, from its formation to the mature structure. The mesoderm is the middle germ layer that develops into muscle, bone, cartilage, blood and connective tissue.

Genes annotated directly (1):
- smad2 (SMAD family member 2): acts upstream of or within, IEA

Genes annotated directly: acts upstream of or within, ISS (6):
- foxc1 (forkhead box C1)
- foxc2 (forkhead box C2)
- foxd1 (forkhead box D1)
- irx1 (iroquois homeobox 1)
- lmo4 (LIM domain only 4, gene 1)
- lmo4.2 (LIM domain only 4, gene 2)

Further genes annotated to more specific terms (20):
- cxcl12 (C-X-C motif chemokine ligand 12)
- cxcr4 (C-X-C motif chemokine receptor 4)
- eomes (eomesodermin)
- foxa1 (forkhead box A1)
- foxa2 (forkhead box A2)
- foxa4 (forkhead box A4)
- fzd7 (frizzled class receptor 7)
- gdf3 (growth differentiation factor 3)
- mesp2 (mesoderm posterior bHLH transcription factor 2)
- mespa (mesoderm posterior homolog A)
- mespb (mesoderm posterior homolog B)
- msgn1 (mesogenin 1)
- nlk.2 (nemo-like kinase, gene 2)
- nodal1 (nodal homolog 1)
- sia1 (siamois homeodomain 1)
- tbx6 (T-box 6)
- tbxt (T-box transcription factor T)
- tbxt.2 (T-box transcription factor T gene 2)
- tcf3 (transcription factor 3)
- ventx1.2 (VENT homeobox 1, gene 2)

Identifier: GO:0007498
Parent terms: is a tissue development; is a animal gross anatomical part developmental process
Child terms with annotated genes: axial mesoderm development (1); mesoderm morphogenesis (20)
